Organism: Homo sapiens
Source: DisGeNET, all sources
Class: Disease or Syndrome

Score 0.1 to 0.3 (7):
- CLDN10 (claudin 10)
- ALDOB (aldolase, fructose-bisphosphate B)
- CASR (calcium sensing receptor)
- AP2S1 (adaptor related protein complex 2 subunit sigma 1)
- CLCNKB (chloride voltage-gated channel Kb)
- GNA11 (G protein subunit alpha 11)
- SLC12A3 (solute carrier family 12 member 3)

Score below 0.1, mostly text-mined (3):
PTH ALB LPA

Disease: Hypermagnesemia
UMLS: C0151714
